Organism: Homo sapiens
Source: ChEA3 tissue library, lymphatic
Content: genes co-expressed with the factor in samples of this tissue

Co-expressed genes (300):
NR4A1, TRIB1, MEDAG, EMP1, MT1A, EGR1, NR4A3, C1QTNF1, ARC, THBD, NFIL3, C11orf96, SOCS3, ADAMTS1, CRYAB, MT1M, KLF9, AOC3, ATF3, PCOLCE2, HSPB7, FSTL3, ALKAL2, CCN1, ITPKC,
TNMD, ID4, APOLD1, SNAI1, TIMP4, CHSY1, CCDC3, PLPP3, RND3, SOD3, KLF4, ADAMTS4, PDZRN3, RCAN1, PI15, IL6, CCN3, TAMALIN, GADD45B, CSDC2, DPT, DOK5, ATP1A2, CRISPLD2, HSPB8,
SORBS1, CFD, THBS4, CPXM2, GASK1A, ITIH5, SERTAD1, FBLN2, FHL1, CDKN1A, MGP, SLC19A2, RP11-309L24.6, DNAJB5, SCARA5, EBF2, SPSB1, DEPP1, FIBCD1, PHF13, ADAM33, ITGA7, HBEGF, EGR3, RNF122,
LHFPL6, BOC, AQP1, ABL1, SPARCL1, NEXN, CSRNP1, CHRDL1, RXRG, DLC1, CXCL2, TENT5B, PODN, SLIT3, CXCL14, SRF, MFAP5, PPP1R1A, PRELP, AVPR1A, PLAAT5, PMP22, INMT, SFRP1, ECM2,
PDLIM4, MFAP4, TNXB, APCDD1, ZFAND5, PHYHIP, CDC42EP2, FBLN1, CYB5D1, SMOC2, HAS1, ROBO3, C11orf91, FILIP1L, HAS2, NTN1, FZD7, PDLIM3, CRLF1, MYOCD, PALM, PI16, LMX1A, LCN6, TGFB3,
ECRG4, TPM2, C2CD4B, ADAMTS3, CSF3, IGFBP6, SYNDIG1, CALB2, SELP, TMEM47, PARM1, ACKR3, RASL12, ARHGEF15, PRRT4, ADCY5, MYOC, YBX3, PLIN1, CASKIN2, HMCN2, CAP2, SLC25A1P1, CASQ2, HSPB3,
TNFRSF10D, FSTL1, CRTAP, C16orf89, SCN4B, ATP1B3, RGMA, MXRA8, LEP, JPH2, MT1JP, KCNS2, PLAC9, RIPPLY2, PAMR1, PENK, DBNDD2, RP11-481H12.1, HMGCLL1, HEPN1, FERMT2, TUBAL3, MYLK, CILP, CYBRD1,
SOX7, FAM43B, TMEM132C, KCNK7, IRAG1, FOSL1, MAP3K6, RRAD, ADRA2C, PDLIM7, FBLN7, OGN, NUMBL, AC013461.1, DES, VIT, BCL2L2, GLT8D2, GFPT2, SPEG, MAOB, OMD, CNN1, ANGPTL1, GSTM5,
TPSAB1, PPRC1, OSR1, GATA6, TEAD3, SELE, COL6A2, MSRB3, DSTN, CPE, PLN, JAM3, MAT2A, FOSL2, HRCT1, ANGPTL2, ELN, LEFTY2, NTRK3, ABCA8, THRSP, FMOD, AC108448.2, GNAT1, ZNF385D,
CD248, EDIL3, MYH11, HAPLN2, SLC1A7, AEBP1, CCL8, CSRP1, SGCG, SBDS, CLEC3B, PPP2CB, RHOB, OSBPL1A, BAG2, HIGD1AP11, CFL2, ACKR1, GSN, FGFR1, OSR2, TMEM70, WNT11, NCS1, GDF10,
PHLDB2, RBM24, PLAT, CCDC80, TMEM43, FHL2, TRARG1, SGCA, TPPP3, MMP28, SLMAP, PDZRN4, NBL1, HPSE2, SH3BGR, CCL2, NFE2L2, HTR2A, CCN5, KANK2, NPAS4, PTGS2, EFEMP2, DAB1, ACTG2,
PHLDB1, AQP7, HOXC12, GADD45A, SPRY1, DCN, NFATC4, CHADL, COL6A1, OLFML3, DOC2B, PNCK, RPE65, SPRY2, TPBG, NDN, DTNA, SGCE, CTIF, HTR7, ACTA2, PPP1R14A, RERG, FXYD1, MT1E

Transcription factor: MYC (MYC proto-oncogene, bHLH transcription factor)
